Organism: Homo sapiens
Source: Harmonizome dataset CTD Gene-Chemical Interactions
Set type: chemical
Association: gene-chemical associations by manual literature curation
Measurement: association by literature curation

Genes (7):
- FSHB (follicle stimulating hormone subunit beta)
- CYP19A1 (cytochrome P450 family 19 subfamily A member 1)
- LHB (luteinizing hormone subunit beta)
- MKI67 (marker of proliferation Ki-67)
- CYCS (cytochrome c, somatic)
- SLC22A2 (solute carrier family 22 member 2)
- PGR (progesterone receptor)

Set: anastrozole
A 1,2,4-triazole compound having a 3,5-bis(2-cyano-2-propyl)benzyl group at the 1-position. (Chemical Entities of Biological Interest Ontology, CHEBI_2704)
Link: http://ctdbase.org/detail.go?type=chem&acc=C090450
